microRNA set: circRNA8924
Species: Homo sapiens
Database: miEAA, NPInter mature

microRNAs (2):
hsa-miR-518d-5p hsa-miR-519a-3p
